Organism: Homo sapiens
Source: Harmonizome dataset DisGeNET Gene-Disease Associations
Set type: disease
Association: gene-disease associations curated from genetic association studies
Measurement: genetic association by data aggregation from genome-wide association and other genetic association studies

Genes (58):
- ABCG2 (ATP binding cassette subfamily G member 2 (JR blood group))
- ACE (angiotensin I converting enzyme)
- ADAMTS13 (ADAM metallopeptidase with thrombospondin type 1 motif 13)
- APOA1 (apolipoprotein A1)
- AQP9 (aquaporin 9)
- ARSD (arylsulfatase D)
- CALCA (calcitonin related polypeptide alpha)
- CASP9 (caspase 9)
- CCDC6 (coiled-coil domain containing 6)
- CCL2 (C-C motif chemokine ligand 2)
- CCL4 (C-C motif chemokine ligand 4)
- CHPT1 (choline phosphotransferase 1)
- CNMD (chondromodulin)
- CRP (C-reactive protein)
- CYP4V2 (cytochrome P450 family 4 subfamily V member 2)
- DHDDS (dehydrodolichyl diphosphate synthase subunit)
- DNASE1 (deoxyribonuclease 1)
- ENO1 (enolase 1)
- F2 (coagulation factor II, thrombin)
- F5 (coagulation factor V)
- FCGR2A (Fc gamma receptor IIa)
- FN1 (fibronectin 1)
- GAPDH (glyceraldehyde-3-phosphate dehydrogenase)
- GPI (glucose-6-phosphate isomerase)
- ICAM1 (intercellular adhesion molecule 1)
- IL10 (interleukin 10)
- IL1B (interleukin 1 beta)
- IL23A (interleukin 23 subunit alpha)
- IL6 (interleukin 6)
- INSRR (insulin receptor related receptor)
- ITGA2B (integrin subunit alpha 2b)
- ITGB3 (integrin subunit beta 3)
- LBP (lipopolysaccharide binding protein)
- MANEA (mannosidase endo-alpha)
- MAVS (mitochondrial antiviral signaling protein)
- MCF2L2 (MCF.2 cell line derived transforming sequence-like 2)
- MMP12 (matrix metallopeptidase 12)
- MTM1 (myotubularin 1)
- NLRP6 (NLR family pyrin domain containing 6)
- PCYT1A (phosphate cytidylyltransferase 1A, choline)
- PLG (plasminogen)
- PTH (parathyroid hormone)
- S100A11 (S100 calcium binding protein A11)
- SELE (selectin E)
- SERPINA5 (serpin family A member 5)
- SERPINH1 (serpin family H member 1)
- SLC9A6 (solute carrier family 9 member A6)
- SMUG1 (single-strand-selective monofunctional uracil-DNA glycosylase 1)
- SSRP1 (structure specific recognition protein 1)
- TLR1 (toll like receptor 1)
- TLR2 (toll like receptor 2)
- TLR4 (toll like receptor 4)
- TLR6 (toll like receptor 6)
- TNF (tumor necrosis factor)
- TREM1 (triggering receptor expressed on myeloid cells 1)
- TYROBP (transmembrane immune signaling adaptor TYROBP)
- UROD (uroporphyrinogen decarboxylase)
- VWF (von Willebrand factor)

Set: Infective Endocarditis
An endocarditis that is characterized by inflammation of the endocardium caused by infectious agents. (Human Disease Ontology, DOID_0060000)
Link: https://www.disgenet.org/browser/0/1/0/C1541923
